Phenotype: abnormal behavioral response to alcohol
Species: Mus musculus
Database: Mouse Genome Informatics, Mammalian Phenotype annotations of single-gene genotypes
Description: any anomaly in the behavioral response induced by alcohol, such as induced hyperactivity or stereotypic behavior
Identifier: MP:0020157
Synonyms: abnormal behavioural response to alcohol
Parent terms: is a abnormal behavioral response to addictive substance
Child terms with annotated genes: enhanced behavioral response to alcohol (17); impaired behavioral response to alcohol (11)

Genes whose perturbation gives this phenotype (2):
- Grin1 (glutamate receptor, ionotropic, NMDA1 (zeta 1)): Grin1<tm1Jjwd>/Grin1<+> PMID:24244696
- Gm41261 (predicted gene, 41261): Gm41261<em1Geh>/Gm41261<em1Geh> PMID:38373108

Further genes annotated to more specific terms (24):
- Adh1 (alcohol dehydrogenase 1 (class I))
- Adora2a (adenosine A2a receptor)
- Aldh2 (aldehyde dehydrogenase 2, mitochondrial)
- Alk (anaplastic lymphoma kinase)
- Cacna1b (calcium channel, voltage-dependent, N type, alpha 1B subunit)
- Drd2 (dopamine receptor D2)
- Drd3 (dopamine receptor D3)
- Drd4 (dopamine receptor D4)
- Fyn (Fyn proto-oncogene, Src family tyrosine kinase)
- Gabrb1 (gamma-aminobutyric acid type A receptor subunit beta 1)
- hipr
- Htr6 (5-hydroxytryptamine (serotonin) receptor 6)
- Npy1r (neuropeptide Y receptor Y1)
- Pomc (pro-opiomelanocortin-alpha)
- Ppp1r1b (protein phosphatase 1, regulatory inhibitor subunit 1B)
- Prkcg (protein kinase C, gamma)
- Slc29a1 (solute carrier family 29 (nucleoside transporters), member 1)
- Slc6a1 (solute carrier family 6 (neurotransmitter transporter, GABA), member 1)
- Taok2 (TAO kinase 2)
- Taok3 (TAO kinase 3)
- tmgc12
- tmgc20
- Trpv1 (transient receptor potential cation channel, subfamily V, member 1)
- Unc79 (unc-79 homolog)
